Phenotype: Multiple unerupted teeth
Species: Homo sapiens
Database: Human Phenotype Ontology gene annotations
Description: The presence of multiple embedded tooth germs which have failed to erupt.
Identifier: HP:0006283
Synonyms: Failure of eruption of multiple teeth; Multiple non-erupting teeth
Parent terms: is a Eruption failure

Genes with this phenotype in their diseases (2):
- FGFR1 (fibroblast growth factor receptor 1): Osteoglosphonic dysplasia (ORPHA:2645, very frequent)
- PTH1R (parathyroid hormone 1 receptor): Eiken syndrome (OMIM:600002, 1/1)
